Organism: Homo sapiens
Source: DisGeNET, all sources
Class: Disease or Syndrome

Score 0.1 to 0.3 (2):
- MPL (MPL proto-oncogene, thrombopoietin receptor)
- THPO (thrombopoietin)

Score below 0.1, mostly text-mined (109):
TNF IL10 IL17F IL2 IL18 ITGA2B IL17D IL27 CD47 CD72 FCGR3A FCGRT GP9 NR3C1 IFNG IL1B CXCL10 ABCB1 PTEN CCL2 TPO TNFSF13 TNFSF13B IL23A HAVCR2
IL23R ADAM10 APOH BMI1 RUNX1 RUNX3 CD19 MS4A1 CD86 CD40LG CD44 CCR6 CNR2 CRP CTLA4 FCER1G FCGR1A FCGR1BP FCGR2A GEM GP1BA GP5 GRN HIF1A HLA-DOA
HOXD13 IL1RN IL4 IL4R IL6 IL9 IL11 IL16 IL17A IDO1 IRF4 ITGB3 JAK2 KIR2DS1 KIR2DS5 KIR3DL1 KIR3DL2 LTA NCAM1 PDCD1 PTGS1 RHD CXCL12 SELP STAT1
SYK TG TLR4 TNFAIP3 TRAF6 TNFSF4 TNFRSF4 VDR GFI1B MBD4 MBD2 F2RL3 TCIRG1 ANP32B HPSE TNFRSF13B PTPN22 IL37 IGHJ4 TBX21 FOXP3 GP6 CLEC1B KRT20 MYDGF
IL21 CARD9 IL33 NLRP3 MIR130A MIR146A MIR409 COMMD3-BMI1 IFNG-AS1

Disease: Thrombocytopenia due to platelet alloimmunization
UMLS: C0272286
